# positive regulation of pentose-phosphate shunt

Organism: Bos taurus
Source: Gene Ontology annotations
Aspect: biological process
Evidence codes: ISS sequence or structural similarity

Any process that activates or increases the frequency, rate or extent of pentose-phosphate shunt.

Genes annotated directly (1):
- TIGAR (TP53 induced glycolysis regulatory phosphatase): involved in, ISS

Identifier: GO:1905857
Parent terms: is a regulation of pentose-phosphate shunt; is a positive regulation of purine nucleotide metabolic process
Regulates: positively regulates pentose-phosphate shunt
